Organism: Homo sapiens
Source: DrugCentral

Targets (5):
- KDR (kinase insert domain receptor): pIC50 5.85; kinase
- SRPK1 (SRSF protein kinase 1): pIC50 6.71; kinase
- ALK (ALK receptor tyrosine kinase): inhibitor; mechanism of action; pIC50 8.721; kinase
- RET (ret proto-oncogene): inhibitor; mechanism of action; pIC50 8.319; kinase
- ROS1 (ROS proto-oncogene 1, receptor tyrosine kinase): pKi 5.7; kinase

Compound: alectinib
